# Glioblastoma

Organism: Homo sapiens
Source: miEAA, MNDR precursor

microRNAs (486):
hsa-mir-181a-1, hsa-mir-769, hsa-mir-3189, hsa-mir-107, hsa-mir-144, hsa-mir-221, hsa-mir-501, hsa-mir-200b, hsa-mir-30b, hsa-mir-564, hsa-mir-524, hsa-mir-125b-1, hsa-mir-200c, hsa-mir-4257, hsa-mir-190a, hsa-mir-23b, hsa-mir-181b-1, hsa-mir-487a, hsa-mir-505, hsa-mir-548c, hsa-mir-376a-1, hsa-mir-362, hsa-mir-33a, hsa-mir-1912, hsa-mir-132,
hsa-mir-151a, hsa-mir-23a, hsa-mir-663a, hsa-mir-518c, hsa-mir-20b, hsa-mir-589, hsa-mir-451b, hsa-mir-3689b, hsa-mir-611, hsa-let-7b, hsa-mir-367, hsa-mir-431, hsa-mir-1273c, hsa-mir-326, hsa-mir-454, hsa-mir-193a, hsa-mir-488, hsa-mir-450b, hsa-mir-1184-1, hsa-mir-145, hsa-mir-574, hsa-mir-660, hsa-mir-449a, hsa-mir-378h, hsa-mir-659,
hsa-mir-513b, hsa-mir-517a, hsa-let-7c, hsa-mir-15a, hsa-mir-3148, hsa-mir-662, hsa-mir-616, hsa-mir-340, hsa-mir-654, hsa-mir-633, hsa-mir-517c, hsa-mir-519c, hsa-mir-4524b, hsa-mir-96, hsa-mir-217, hsa-mir-208b, hsa-mir-1227, hsa-mir-378g, hsa-mir-509-1, hsa-mir-129-1, hsa-mir-664a, hsa-mir-449c, hsa-let-7d, hsa-mir-30c-1, hsa-mir-374a,
hsa-mir-218-2, hsa-mir-361, hsa-mir-193b, hsa-mir-15b, hsa-mir-1247, hsa-mir-26a-1, hsa-mir-301b, hsa-mir-199b, hsa-mir-627, hsa-mir-153-1, hsa-mir-19b-2, hsa-mir-140, hsa-mir-499a, hsa-mir-552, hsa-mir-576, hsa-mir-34a, hsa-mir-494, hsa-mir-126, hsa-mir-205, hsa-mir-1225, hsa-mir-652, hsa-mir-211, hsa-mir-302d, hsa-mir-489, hsa-mir-1234,
hsa-mir-4684, hsa-mir-18a, hsa-mir-493, hsa-mir-575, hsa-mir-29a, hsa-mir-4787, hsa-mir-539, hsa-mir-7-1, hsa-mir-149, hsa-mir-95, hsa-mir-1296, hsa-mir-365b, hsa-mir-642a, hsa-mir-615, hsa-mir-377, hsa-mir-483, hsa-mir-181b-2, hsa-mir-152, hsa-mir-1245b, hsa-mir-519b, hsa-mir-940, hsa-mir-1226, hsa-mir-504, hsa-mir-3605, hsa-mir-3065,
hsa-mir-212, hsa-mir-379, hsa-mir-4732, hsa-mir-1249, hsa-mir-4708, hsa-mir-4778, hsa-mir-655, hsa-mir-106a, hsa-mir-1292, hsa-mir-1224, hsa-mir-520b, hsa-mir-423, hsa-mir-410, hsa-mir-155, hsa-mir-210, hsa-mir-585, hsa-mir-942, hsa-mir-378c, hsa-mir-2861, hsa-mir-375, hsa-mir-517b, hsa-mir-1307, hsa-mir-323a, hsa-mir-34b, hsa-mir-4777,
hsa-mir-1972-1, hsa-mir-599, hsa-mir-411, hsa-mir-30d, hsa-mir-526b, hsa-mir-518d, hsa-mir-186, hsa-mir-548b, hsa-mir-429, hsa-mir-7111, hsa-mir-675, hsa-mir-619, hsa-mir-4306, hsa-mir-939, hsa-mir-34c, hsa-mir-617, hsa-mir-204, hsa-mir-486-1, hsa-mir-629, hsa-mir-19b-1, hsa-mir-3145, hsa-mir-889, hsa-mir-19a, hsa-mir-4484, hsa-mir-3140,
hsa-mir-135b, hsa-mir-3664, hsa-mir-328, hsa-mir-596, hsa-mir-200a, hsa-mir-658, hsa-mir-146b, hsa-mir-302c, hsa-mir-1471, hsa-mir-29c, hsa-mir-7-3, hsa-mir-182, hsa-mir-92a-1, hsa-mir-622, hsa-mir-136, hsa-mir-508, hsa-mir-24-2, hsa-mir-409, hsa-mir-3679, hsa-mir-1908, hsa-mir-708, hsa-mir-331, hsa-mir-922, hsa-mir-335, hsa-mir-584,
hsa-mir-1202, hsa-mir-2277, hsa-mir-637, hsa-mir-3529, hsa-mir-31, hsa-mir-525, hsa-mir-206, hsa-mir-195, hsa-mir-520c, hsa-mir-1275, hsa-mir-342, hsa-mir-148a, hsa-mir-487b, hsa-mir-656, hsa-mir-26a-2, hsa-mir-572, hsa-mir-490, hsa-mir-628, hsa-mir-577, hsa-mir-625, hsa-let-7a-2, hsa-mir-718, hsa-mir-198, hsa-mir-130a, hsa-mir-181a-2,
hsa-mir-542, hsa-mir-99b, hsa-mir-218-1, hsa-mir-125a, hsa-mir-605, hsa-mir-513c, hsa-mir-133a-1, hsa-mir-188, hsa-mir-767, hsa-mir-5580, hsa-mir-125b-2, hsa-mir-183, hsa-mir-877, hsa-mir-1252, hsa-mir-3908, hsa-mir-502, hsa-mir-518e, hsa-mir-302a, hsa-mir-1909, hsa-mir-1180, hsa-mir-124-2, hsa-mir-215, hsa-mir-124-1, hsa-mir-1293, hsa-mir-330,
hsa-mir-16-1, hsa-mir-766, hsa-mir-520d, hsa-mir-3925, hsa-mir-2355, hsa-mir-452, hsa-mir-345, hsa-mir-143, hsa-mir-302e, hsa-mir-134, hsa-mir-203a, hsa-let-7e, hsa-mir-567, hsa-let-7i, hsa-mir-593, hsa-mir-138-1, hsa-mir-100, hsa-mir-26b, hsa-mir-642b, hsa-mir-499b, hsa-mir-503, hsa-mir-432, hsa-mir-129-2, hsa-mir-603, hsa-mir-602,
hsa-mir-449b, hsa-mir-497, hsa-mir-196a-1, hsa-mir-98, hsa-mir-369, hsa-mir-500b, hsa-mir-541, hsa-mir-433, hsa-mir-153-2, hsa-mir-10b, hsa-mir-556, hsa-mir-638, hsa-mir-374b, hsa-mir-583, hsa-mir-141, hsa-mir-383, hsa-mir-146a, hsa-mir-382, hsa-mir-1228, hsa-mir-324, hsa-mir-888, hsa-mir-520f, hsa-mir-128-1, hsa-mir-520e, hsa-mir-4284,
hsa-mir-744, hsa-mir-338, hsa-mir-208a, hsa-mir-765, hsa-mir-381, hsa-mir-3927, hsa-mir-590, hsa-mir-5581, hsa-mir-451a, hsa-mir-17, hsa-mir-18b, hsa-mir-184, hsa-mir-626, hsa-mir-2110, hsa-mir-4677, hsa-mir-3675, hsa-mir-7-2, hsa-let-7a-1, hsa-mir-671, hsa-mir-4728, hsa-mir-647, hsa-mir-27b, hsa-mir-876, hsa-mir-3163, hsa-mir-337,
hsa-let-7f-1, hsa-mir-28, hsa-mir-511, hsa-mir-520a, hsa-mir-1-1, hsa-mir-758, hsa-mir-455, hsa-mir-122, hsa-mir-384, hsa-mir-523, hsa-mir-938, hsa-mir-299, hsa-mir-500a, hsa-mir-664b, hsa-mir-378f, hsa-mir-522, hsa-mir-181d, hsa-mir-518f, hsa-mir-191, hsa-mir-425, hsa-mir-1183, hsa-mir-30e, hsa-mir-3194, hsa-mir-202, hsa-mir-101-1,
hsa-mir-33b, hsa-mir-4768, hsa-mir-22, hsa-mir-224, hsa-mir-2276, hsa-mir-885, hsa-mir-561, hsa-mir-99a, hsa-mir-887, hsa-mir-514b, hsa-mir-873, hsa-mir-216b, hsa-mir-4726, hsa-mir-197, hsa-mir-378e, hsa-mir-190b, hsa-mir-520g, hsa-mir-491, hsa-mir-216a, hsa-mir-498, hsa-mir-1287, hsa-mir-519e, hsa-mir-1238, hsa-mir-3186, hsa-mir-544b,
hsa-mir-329-1, hsa-mir-372, hsa-mir-4712, hsa-mir-1236, hsa-mir-373, hsa-mir-130b, hsa-mir-181c, hsa-mir-4713, hsa-mir-510, hsa-mir-127, hsa-mir-329-2, hsa-mir-1231, hsa-mir-2116, hsa-mir-1469, hsa-mir-365a, hsa-mir-506, hsa-mir-5582, hsa-mir-370, hsa-mir-32, hsa-mir-339, hsa-mir-128-2, hsa-mir-196b, hsa-mir-650, hsa-mir-532, hsa-mir-570,
hsa-mir-891a, hsa-mir-296, hsa-mir-1304, hsa-mir-557, hsa-mir-92a-2, hsa-mir-9-3, hsa-mir-422a, hsa-mir-106b, hsa-mir-380, hsa-mir-150, hsa-mir-137, hsa-mir-151b, hsa-mir-376b, hsa-mir-545, hsa-mir-10a, hsa-mir-9-2, hsa-mir-302f, hsa-mir-376a-2, hsa-mir-424, hsa-mir-222, hsa-mir-214, hsa-mir-30c-2, hsa-mir-302b, hsa-mir-624, hsa-mir-1179,
hsa-mir-579, hsa-mir-223, hsa-mir-582, hsa-mir-21, hsa-mir-3151, hsa-mir-4797, hsa-mir-598, hsa-mir-495, hsa-mir-1229, hsa-mir-9-1, hsa-mir-148b, hsa-mir-1301, hsa-mir-376c, hsa-mir-1322, hsa-mir-323b, hsa-mir-25, hsa-mir-124-3, hsa-mir-1303, hsa-mir-5000, hsa-let-7g, hsa-mir-3940, hsa-mir-519d, hsa-mir-192, hsa-mir-300, hsa-let-7a-3,
hsa-mir-4485, hsa-mir-139, hsa-mir-142, hsa-mir-621, hsa-mir-101-2, hsa-mir-92b, hsa-mir-874, hsa-mir-1256, hsa-mir-544a, hsa-mir-668, hsa-mir-154, hsa-mir-93, hsa-mir-320a, hsa-mir-1468, hsa-mir-1271, hsa-mir-591, hsa-mir-30a, hsa-mir-185, hsa-mir-608, hsa-mir-29b-1, hsa-mir-1915, hsa-mir-297, hsa-mir-187, hsa-mir-485, hsa-mir-363,
hsa-mir-1255b-2, hsa-mir-770, hsa-mir-1266, hsa-mir-27a, hsa-mir-20a, hsa-mir-371a, hsa-mir-301a, hsa-mir-1207, hsa-mir-378a, hsa-mir-16-2, hsa-mir-378b
